Infantile Capillary Hemangioma
Homo sapiens, Rat Genome Database disease ontology annotations

Identifier: DOID:9008660
Synonyms: HCI; hereditary capillary hemangioma; KDR-RELATED CONDITION
Parent terms: is a capillary hemangioma; is a Hereditary Neoplastic Syndromes
Evidence codes: EXP inferred from experiment; IAGP association of genotype and phenotype; IEP expression pattern

Genes annotated directly (7):
- ANTXR1 (ANTXR cell adhesion molecule 1): EXP from CTD; IAGP from ClinVar | susceptibility, IAGP from OMIM
- FAT4 (FAT atypical cadherin 4): IAGP from ClinVar PMID:25741868
- FLT4 (fms related receptor tyrosine kinase 4): EXP from CTD; IAGP from OMIM; IAGP from ClinVar PMID:25741868
- KDR (kinase insert domain receptor): EXP from CTD; IAGP from ClinVar; IAGP from ClinVar PMID:25741868 | susceptibility, IAGP from OMIM
- MYH9 (myosin heavy chain 9): IAGP from ClinVar PMID:28492532
- SLC2A1 (solute carrier family 2 member 1): IEP PMID:17554865
- VEGFA (vascular endothelial growth factor A): disease progression, IEP PMID:26957058
